# DEFA4

Organism: Homo sapiens
Source: Harmonizome dataset Pathway Commons Protein-Protein Interactions
Set type: interacting protein
Association: protein-protein associations from low-throughput or high-throughput protein-protein interaction data
Measurement: association by data aggregation

defensin, alpha 4, corticostatin. Defensins are a family of antimicrobial and cytotoxic peptides thought to be involved in host defense. They are abundant in the granules of neutrophils and also found in the epithelia of mucosal surfaces such as those of the intestine, respiratory tract, urinary tract, and vagina. Members of the defensin family are highly similar in protein sequence and distinguished by a conserved cysteine motif. Several alpha defensin genes are clustered on chromosome 8. This gene differs from other genes of this family by an extra 83-base segment that is apparently the result of a recent duplication within the coding region. The protein encoded by this gene, defensin, alpha 4, is found in the neutrophils; it exhibits corticostatic activity and inhibits corticotropin stimulated corticosterone production. [provided by RefSeq, Oct 2014] (NCBI Entrez Gene Database, 1669)

Genes (51):
H2BC7 H2AC7 STAT2 H2AC4 KPNB1 LTF DEFA1 CKB LYZ H2BC13 PFN1 GAPDH CBX3 IGHG2 H2AJ H2BC14 DMBT1 IGLC1 H2BC5 PRTN3 H2AC20 STAT1 MPO CTSG YWHAZ
PIP ANXA1 H2AC6 H2AC12 H2BC9 KPNA4 IGHG1 YWHAQ IGHA1 H2AC13 YWHAG KPNA3 YWHAE IGKC IGLC6 IGLC2 H2BC12 H2AC25 ELANE H2AC14 H2BC15 H4C6 DEFA3 H2AC19 YWHAB
H2BC18

Link: http://www.ncbi.nlm.nih.gov/gene/1669
